PCDHB10 (Homo sapiens): relations recorded in curated interaction databases

PCDHB10 interacts with ATP13A2 (IntAct/BioGRID) [PMID 22645275]; MTNR1A (IntAct/BioGRID) [PMID 26514267]; MTNR1B (IntAct/BioGRID) [PMID 26514267]; PCDHA9 (BioGRID) [PMID 33961781]; PCDHB16 (IntAct/BioGRID) [PMID 28514442]; PCDHB3 (BioGRID) [PMID 33961781]; WLS (IntAct) [PMID 28734904, 31286866].